Circulating progenitor cell, Peripheral blood
Homo sapiens, CellMarker 2.0

Papers: Lower levels of circulating progenitor cells are associated with low physical function and performance in elderly men with impaired glucose tolerance: a pilot substudy from the VA Enhanced Fitness trial. The journals of gerontology. Series A, Biological sciences and medical sciences 2013 (PMID 23682163)
Tissue: Peripheral blood
Condition: normal

Marker genes (5):
- ALDH: experiment (PMID 23682163)
- CD14 (CD14 molecule): experiment (PMID 23682163)
- CD34 (CD34 molecule): experiment (PMID 23682163)
- MCAM (melanoma cell adhesion molecule): reported as CD146; experiment (PMID 23682163)
- PROM1 (prominin 1): reported as CD133; experiment (PMID 23682163)
